microRNA set: BRE binding (GO:0042835)
Species: Homo sapiens
Database: miEAA, GO Annotations indirect mature

microRNAs (222):
hsa-miR-6509-5p, hsa-miR-192-3p, hsa-miR-4505, hsa-miR-6848-3p, hsa-miR-1199-5p, hsa-miR-1537-5p, hsa-miR-3689a-5p, hsa-miR-4310, hsa-miR-208b-3p, hsa-miR-6825-5p, hsa-miR-1183, hsa-miR-8084, hsa-miR-5189-5p, hsa-miR-5787, hsa-miR-3150b-3p, hsa-miR-378d, hsa-miR-5008-3p, hsa-miR-4716-3p, hsa-miR-525-5p, hsa-miR-200c-3p, hsa-miR-6754-3p, hsa-miR-6809-3p, hsa-miR-519e-5p, hsa-miR-378i, hsa-miR-7113-3p,
hsa-miR-3689b-5p, hsa-miR-4432, hsa-miR-6862-3p, hsa-miR-2277-3p, hsa-miR-23a-3p, hsa-miR-183-5p, hsa-miR-6870-5p, hsa-miR-4773, hsa-miR-30a-5p, hsa-miR-4685-5p, hsa-let-7g-5p, hsa-miR-6764-5p, hsa-miR-4644, hsa-miR-6817-5p, hsa-miR-548ac, hsa-miR-4521, hsa-miR-18a-3p, hsa-miR-6737-3p, hsa-miR-6721-5p, hsa-miR-3677-5p, hsa-miR-2355-3p, hsa-miR-657, hsa-miR-4736, hsa-miR-1236-3p, hsa-miR-2114-3p,
hsa-miR-7162-3p, hsa-miR-98-5p, hsa-miR-8087, hsa-let-7d-3p, hsa-miR-3925-5p, hsa-miR-21-3p, hsa-let-7b-5p, hsa-miR-429, hsa-miR-1909-3p, hsa-miR-6823-3p, hsa-miR-3611, hsa-miR-331-5p, hsa-miR-495-5p, hsa-miR-875-3p, hsa-miR-519b-3p, hsa-miR-4638-3p, hsa-miR-593-5p, hsa-miR-635, hsa-miR-4252, hsa-miR-202-3p, hsa-miR-4720-3p, hsa-miR-6877-3p, hsa-miR-570-3p, hsa-miR-7111-5p, hsa-miR-6819-3p,
hsa-miR-3194-5p, hsa-miR-3912-5p, hsa-miR-612, hsa-miR-4804-3p, hsa-miR-4446-3p, hsa-miR-3127-3p, hsa-miR-541-5p, hsa-miR-548h-3p, hsa-miR-4753-3p, hsa-miR-378b, hsa-miR-2681-5p, hsa-miR-4292, hsa-miR-1207-5p, hsa-miR-4768-5p, hsa-miR-7157-5p, hsa-miR-520a-5p, hsa-miR-6798-5p, hsa-miR-3613-3p, hsa-miR-138-5p, hsa-let-7a-5p, hsa-miR-7854-3p, hsa-miR-5587-5p, hsa-miR-4716-5p, hsa-miR-4500, hsa-let-7c-5p,
hsa-miR-515-5p, hsa-miR-208a-3p, hsa-miR-4308, hsa-miR-3689e, hsa-miR-6511b-3p, hsa-miR-513a-5p, hsa-miR-130a-5p, hsa-miR-6734-3p, hsa-miR-378a-3p, hsa-miR-6124, hsa-miR-7106-5p, hsa-miR-519c-3p, hsa-miR-3916, hsa-miR-4769-3p, hsa-miR-3646, hsa-miR-765, hsa-miR-4791, hsa-miR-378e, hsa-miR-4741, hsa-miR-6791-5p, hsa-miR-5011-5p, hsa-miR-122b-3p, hsa-miR-4319, hsa-miR-4646-3p, hsa-miR-5011-3p,
hsa-miR-3689f, hsa-miR-3187-5p, hsa-miR-6860, hsa-miR-6859-5p, hsa-miR-6847-3p, hsa-miR-4675, hsa-miR-378f, hsa-miR-30e-5p, hsa-miR-3919, hsa-miR-6784-3p, hsa-miR-6842-3p, hsa-miR-3960, hsa-miR-378h, hsa-miR-1915-3p, hsa-miR-6515-3p, hsa-miR-4715-3p, hsa-miR-6511a-3p, hsa-miR-6757-3p, hsa-miR-4784, hsa-miR-6858-3p, hsa-miR-185-5p, hsa-miR-6826-3p, hsa-miR-493-3p, hsa-miR-548q, hsa-let-7f-5p,
hsa-miR-4467, hsa-miR-4727-5p, hsa-miR-4711-3p, hsa-miR-6756-3p, hsa-miR-4279, hsa-miR-23c, hsa-miR-3201, hsa-miR-548z, hsa-miR-6849-3p, hsa-miR-3176, hsa-miR-6722-3p, hsa-miR-6833-3p, hsa-miR-3125, hsa-miR-4698, hsa-miR-4430, hsa-miR-3064-3p, hsa-miR-8072, hsa-miR-3922-3p, hsa-miR-27b-3p, hsa-miR-6778-3p, hsa-miR-4303, hsa-miR-1301-3p, hsa-miR-4261, hsa-miR-30b-5p, hsa-miR-548bb-3p,
hsa-miR-7109-5p, hsa-miR-6843-3p, hsa-miR-6837-5p, hsa-miR-3189-3p, hsa-let-7e-5p, hsa-miR-4306, hsa-miR-4763-3p, hsa-miR-3652, hsa-miR-6889-3p, hsa-miR-1285-3p, hsa-miR-6837-3p, hsa-miR-6835-3p, hsa-let-7i-5p, hsa-miR-335-5p, hsa-miR-4458, hsa-miR-5698, hsa-miR-23b-3p, hsa-miR-6780a-3p, hsa-miR-4723-5p, hsa-miR-27a-3p, hsa-miR-3662, hsa-miR-30c-5p, hsa-miR-422a, hsa-miR-499a-5p, hsa-miR-330-3p,
hsa-miR-4496, hsa-miR-32-3p, hsa-let-7d-5p, hsa-miR-1252-3p, hsa-miR-877-5p, hsa-miR-1229-3p, hsa-miR-6751-3p, hsa-miR-3688-5p, hsa-miR-378c, hsa-miR-7157-3p, hsa-miR-412-3p, hsa-miR-141-3p, hsa-miR-200b-3p, hsa-miR-548d-3p, hsa-miR-30d-5p, hsa-miR-6501-5p, hsa-miR-519a-3p, hsa-miR-3180-5p, hsa-miR-6774-5p, hsa-miR-4302, hsa-miR-6794-5p, hsa-miR-200a-3p
